phosphoanandamide dephosphorylation (GO:0035644)
Homo sapiens, miEAA, GO Annotations indirect mature

microRNAs (3):
hsa-miR-1-3p, hsa-miR-181a-5p, hsa-miR-624-3p
